Organism: Caenorhabditis elegans
Source: GTRD 18.06
Method: at least one ChIP-seq meta-cluster of the factor in the promoter, -1000 to +100 bp from the transcription start site

Bound genes (10):
cyc-2.1 F08G2.13 F08G2.5 ins-39 K01G5.10 rpl-18A rpl-3 rpl-35 tasp-1 Y17G9B.5

Factor: mbf-1 (HTH cro/C1-type domain-containing protein)
